# lysyl-tRNA aminoacylation

Organism: Nakaseomyces glabratus CBS 138
Source: Gene Ontology annotations
Aspect: biological process
Evidence codes: IEA electronic annotation

The process of coupling lysine to lysyl-tRNA, catalyzed by lysyl-tRNA synthetase. The lysyl-tRNA synthetase is a class-II synthetase. The activated amino acid is transferred to the 3'-OH group of a lysine-accetping tRNA.

Genes annotated directly (1):
- CAGL0J10230g: acts upstream of or within, IEA

Identifier: GO:0006430
Parent terms: is a tRNA aminoacylation for protein translation
